Organism: Drosophila melanogaster
Source: FlyBase gene groups

Members (5):
pnut, Septin1, Septin2, Septin4, Septin5

Gene group: Septins (SEPT)
Identifier: FBgg0000188
Parent terms: subgroup of Gtpases (GTPASE)
